microRNA set: ITGA3
Species: Homo sapiens
Database: miEAA, NPInter mature

microRNAs (43):
- hsa-miR-4298
- hsa-miR-188-3p
- hsa-miR-4318
- hsa-miR-199b-3p
- hsa-miR-597-5p
- hsa-miR-363-3p
- hsa-miR-1321
- hsa-miR-22-3p
- hsa-miR-1909-3p
- hsa-miR-4270
- hsa-miR-4308
- hsa-miR-608
- hsa-miR-943
- hsa-miR-134-5p
- hsa-miR-548h-5p
- hsa-miR-4302
- hsa-miR-133b
- hsa-miR-548b-3p
- hsa-miR-769-3p
- hsa-miR-3129-5p
- hsa-miR-1244
- hsa-miR-488-3p
- hsa-miR-199a-3p
- hsa-miR-133a-3p
- hsa-miR-3120-3p
- hsa-miR-1202
- hsa-miR-1825
- hsa-miR-541-3p
- hsa-miR-339-3p
- hsa-miR-3118
- hsa-miR-450b-3p
- hsa-miR-3169
- hsa-miR-222-3p
- hsa-miR-197-3p
- hsa-miR-2052
- hsa-miR-3134
- hsa-miR-346
- hsa-miR-545-3p
- hsa-miR-654-3p
- hsa-miR-1207-3p
- hsa-miR-4281
- hsa-miR-122-3p
- hsa-miR-520f-3p
